Organism: Homo sapiens
Source: Orphanet rare diseases and associated genes

Associated genes (1):
- COMP (cartilage oligomeric matrix protein): disease-causing germline mutation(s), PMID:20301302

Disease: Multiple epiphyseal dysplasia type 1
Multiple epiphyseal dysplasia type 1 (MED 1) is a form of multiple epiphyseal dysplasia that is characterized by normal or mild short stature, pain in the hips and/or knees, progressive deformity of extremities and early-onset osteoarthrosis. Specific features to MED 1 include a more pronounced involvement of hip joints and gait abnormality and a shorter adult height. MED1 is allelic to pseudoachondroplasia with which it shares clinical and radiological features. The disease follows an autosomal dominant mode of transmission.
Identifier: ORPHA:93308
Parent terms: is a Multiple epiphyseal dysplasia
